Junctional Epidermolysis Bullosa 3B, Severe
Rattus norvegicus, Rat Genome Database disease ontology annotations

Identifier: DOID:9005152
Synonyms: JEB3B; Junctional Epidermolysis Bullosa 3B, Generalized Severe; Junctional Epidermolysis Bullosa 3B, Herlitz Type; severe junctional epidermolysis bullosa 3B
Parent terms: is a junctional epidermolysis bullosa Herlitz type
Evidence codes: ISO sequence orthology

Genes annotated directly (1):
- Lamc2 (laminin subunit gamma 2): ISO from OMIM; ISO from ClinVar PMID:10951251
